Organism: Homo sapiens
Source: TFLink, small- and large-scale evidence (part 2 of 3)

Targets, continued:
ZFYVE19, C14orf119, PACSIN3, H2AC7, ABCD4, ZNF133, ACTMAP, CAAP1, CBX4, SLC66A1, CCDC50, NFKBIZ, GLYCTK, APPL2, TP53BP1, IKBKB, DERL1, AFG3L2, PMCH, ETV6, TAF5L, MKRN3, FAM234A, PER3, ZNF2,
UBTD2, ANKHD1-EIF4EBP3, CDKL3, PINK1, SPATA20, DNAL1, HEATR1, PALM2AKAP2, ZNF551, SFSWAP, COPS4, C21orf58, RFESD, PRMT9, NODAL, FAM117B, FLRT3, SERPINA10, WHR1, PIK3R4, RNF186, CREB3L2, TK2, C5orf63, N4BP2,
HMGA1, POMZP3, SFT2D2, BBS4, TMEM14C, DNAJB12, ZNF526, DCLRE1B, TMEM140, PLEKHG6, NICN1, INF2, RPGR, SETD3, METTL13, LMBRD1, ZC3H14, IMPA2, TMEM51, ABCA10, DTNB, NGDN, VMO1, DOHH, SAXO6,
FAM50B, TASP1, CLDN6, NFATC3, PALM3, NOLC1, AQP8, AASS, CATSPERG, SLC38A11, LRCH1, FBXW2, PDCD11, PAFAH2, AGPAT1, SPDL1, GGCT, ZBTB43, GATB, COLGALT1, USP30, ETV2, SYP, SDF2L1, MYH10,
FEM1A, EXD2, KPNA4, MS4A14, IRF2, HYAL3, AHSG, PEDS1-UBE2V1, ADAP2, LARGE1, FLII, IGHJ6, GOLT1A, WNT7A, LRP10, ATP5IF1, ISYNA1, MRPL18, GSAP, DPH2, UBE3C, TK1, NBEAL1, WDFY2, GBP4,
PCCA, HEPH, TACSTD2, METTL3, ARHGEF11, LONP1, CARMIL1, MCM3AP, ZNF274, TCTN3, INAFM1, UBXN1, GPRC5C, SOAT2, TST, RPS6KA5, MICOS10, PCNX1, MARCHF3, ASF1B, COQ4, DAP3, ZFTRAF1, ELL, RELL1,
CAPN7, CASD1, IMMT, ZNF3, RABGGTB, SLC6A6, SALL1, POLB, CHP1, BUD23, CAMTA1, RIC8B, ZBED6, HDDC3, ZNF768, ZNF670, YRDC, C3AR1, ZNF778, SGK3, SRP72, FZR1, MTAP, RRP1, PPM1G,
CIPC, HNRNPL, DNAJC16, IPO4, ATL1, ZNF514, HSPA1L, BAG1, PRDX6, NTAQ1, ZNF785, RRAS, ZNF132, ZNF430, RBM10, OXCT1, COPA, ZDHHC16, HPS3, AOC2, LOC402624, QDPR, CAMK1D, H4C1, CDYL,
TNPO1, SUPT6H, ADGRB1, KIF16B, SERPINF2, RC3H2, FYB2, SREK1IP1, ZEB2, HMGN5, TIA1, RPLP1, SLC15A3, ANKRD13A, CALCOCO1, CREBRF, AKAP11, BNIP3L, MFF, PUS7L, MRPS15, SEZ6L2, SPPL3, TM7SF3, CERT1,
TEPSIN, SFXN5, SMYD3, SLC25A15, HACD2, CEP135, ARRDC5, RNF6, MACC1, AIFM1, UNC79, ADD1, CEBPG, DDX31, MYG1, CATSPERB, CBX5, ESRRA, NDUFA12, LAP3, KIFC1, FBXW8, RUSF1, VCPKMT, DAZAP2,
LDLR, CARMIL2, CYB561, RPL12, BOLA3, KLHDC4, DHRS7B, GTF3C5, ALAS1, WIF1, C19orf25, DPH7, CCNI, ZNRF1, UBASH3A, ANKRD36, PRPF8, SIDT2, ANKS4B, ZNF687, CTSS, GAS7, C4orf46, ATG13, SGTA,
CA2, E2F4, AMACR, TTYH2, NCF4, C11orf98, ABCF3, PCSK9, ALKBH5, MPPE1, SIAH2, CISH, ZZEF1, DYNC2H1, SLC35E2A, SEMA6A, UBE3A, HYLS1, ZMPSTE24, PACC1, PDE11A, TAF15, XKR9, ABHD6, SERPIND1,
IFI6, RAVER1, ZNF106, CBFA2T2, MAP2K4, C2CD2, ZNF804A, HNF4A, PLXNA3, CLN6, TRMT5, CCDC71, CFI, CCL3, KLHL5, ADNP2, OPN3, SMYD4, RAB1B, RAB40C, ETNK1, HMX3, PANK3, TMEM143, PMPCA,
FAM135A, CTH, NPHP4, ORAI1, SGSM3, ZNF528, PM20D2, PGLS, DUSP18, FRAT1, ABRACL, MIR1915HG, PPAN, ANXA5, NBR1, IL1RAP, AGFG1, YARS1, C3orf86P, ST8SIA6, SAFB, PPP6R3, NCBP2, CHIT1, TYRO3,
FIBCD1, XPO7, EIF4G2, CLDN25, OSTM1, LRRC45, MRPS26, HPGD, CCDC170, SAP130, RRM2, HIP1, GFOD2, CA11, METRN, RIMOC1, MUTYH, ZNF33A, NAIF1, RPP38, STOML2, AHCY, CLCN2, NCSTN, PTPRG,
MBD5, WNK4, SLC25A36, IRF2BP1, HEMK2, CASP10, RAB3A, MEMO1, NFYB, CD2BP2, DNAJC3, ASB13, CWC22, COCH, UTP3, GOT2, PDE5A, CDK5RAP2, ABHD5, RNF121, LRRFIP2, CCDC148, VPS45, TRAPPC4, CNOT4,
TRAPPC14, THRAP3, LRGUK, AP5M1, TYSND1, FOSB, ZNF345, ENO1, AMPD3, FAM124B, RBM38, TNFSF4, NUS1, FAM133B, RBM28, RIC3, ZNF117, RBMXL1, ALG6, CPEB2, KIF20B, EIF4EBP2, XKR6, FAHD1, ALOX12,
DSP, AK9, TCERG1, DDX51, CCDC92, CBX3, TMEM131L, NELFCD, CHMP1A, EXOC5, ARB2A, LNX1, ZKSCAN2, PLEKHA5, MAT1A, MCUR1, MRPL1, PPCDC, SAP30L, P2RY10, SVBP, FAM53C, NUDT4B, RBM17, UBE2V1,
ZNHIT2, KLF16, CANX, IKZF2, ATP5F1B, GOLGA3, MMP15, MAP3K11, RNF151, IGLV4-69, PROKR1, ABI1, IFNLR1, NF2, HOXB4, HDGFL2, BCL10, GPX4, GRPEL2, ZNF678, DRG2, USP37, SMC3, OPA1, TUBAL3,
USPL1, ZNF580, MGST3, SEL1L, POGZ, CYP1B1, KAT7, CLDN22, PAOX, ANAPC2, YWHAH, IGF1R, SACK1G, CNPPD1, SDC1, OTUD7A, SLC20A1, METAP1D, FJX1, PCK2, PTRHD1, WDR12, EDN1, PRSS27, SUCLG1,
SEPTIN8, CPT1A, MAN2A1, CAMTA2, CARM1, CCDC127, PDGFRA, TCF12, ATP6V0A2, TCP11L2, ADRM1, TMEM254, FMNL1, CALCOCO2, CERS6, NAT8, TOGARAM2, SSR3, PTDSS1, TMEM79, PLEKHA6, DMRTC2, RHOT2, HJV, GAPDH,
ATP23, STK16, PSMB4, TXN2, ZNF524, CLASP1, C8orf58, WDR45, CCDC3, LSR, FOXRED2, HES1, ARL15, TMEM147, LOC112694756, PLVAP, FUOM, PTCD1, ANKRD13C-DT, CCNE1, IKZF3, ARHGAP18, EEF1B2, SGSM2, H2AX,
KIF1C, ZC3H18, TRAP1, NCDN, HMMR, MAD2L1BP, TRIM71, HAX1, LYL1, VEZT, MRPL44, PSAP, ZNF784, SNRPA1, PIGM, EIF4G3, BTF3L4, RAB8B, MAP2K5, THOC3, MAP2K6, SNX8, RUNDC1, POFUT1, TMEM259,
NSG2, NBPF14, MAPK11, TPX2, TMEM33, NECAP2, ATP10D, GLCE, TUBE1, CHLSN, ERCC4, LTAP1, GTF2I, MED20, ARMH3, PMS2, CLINT1, SIX5, ISLR2, ELAC1, SH2D4A, GTF2H3, CCDC43, ATP13A2, TIMM10B,
CENPC, ROCK2, GMPS, FURIN, ENPP3, NAA30, UNC119, ATXN1L, DAZAP1, FRK, LIG3, SPIB, MICU2, SUCLA2, PSMC5, UBL7, SMG8, CTTNBP2NL, APBB2, ARF3, HACD1, BRD3OS, CCDC6, HNF4G, MDM2,
MPP1, XPC, SPSB2, CALR3, MOB3A, MGST1, ROBO3, ALG1L1P, EIF2S2, SH2D3A, SOCS7, RAB11FIP1, MTRF1, TMEM258, STAG1, PHLDB1, SNX10, TMEM234, FAR1, TESPA1, PIM3, MOGS, MRPL47, TBCD, NDEL1,
ZBTB17, PARP3, BCDIN3D, DNAJA2, FRA10AC1, USF2, SLC7A13, CNOT10, DUSP23, TPR, FHOD3, UBR7, DHX30, SRRM5, BYSL, FOXRED1, PRNP, LARP1B, CYTH1, TMEM156, TADA3, SLC7A2, RTRAF, MPST, POLR2I,
SLC38A2, FASTKD1, MED14, B3GAT3, PRKDC, MYDGF, PYCR2, EMP3, ITSN2, PLA2G2E, YTHDF2, CLASRP, PYGB, SYMPK, SLC25A6, PIGG, C11orf65, MLLT1, MTERF4, MRTFA, POLQ, PPM1M, B2M, SSB, TNIP3,
ABHD14A-ACY1, ZBTB33, FUBP1, RO60, WSB1, BAG5, CAPG, BBS1, IPO13, IMPDH2, SLC35G6, ANKMY2, ELK1, LCOR, PTGR2, SLC39A11, HUS1, RAD52, METTL14, TWF2, FBXL18, PAIP2, SLC22A11, RANBP10, RABEP2,
ADO, ABCF1, PPM1H, HMG20B, CT62, PNPLA6, TTC9C, SUGP1, GAPVD1, TMEM45A, SETDB2, ZC3H13, NDUFB1, B4GALT3, CERS5, DSTN, TOMM20, NOL10, PRPSAP1, B9D1, RPL18A, PDCD2L, FLOT1, TEX2, CFAP69,
NRG4, BACE1, GSTA4, CCDC83, QTRT1, ZNFX1, TSC22D2, RSRP1, ITGB8, TMEM255A, PLAGL1, RND1, FOXK2, DCAF15, ZFYVE28, RAB7A, NDC80, CNN3, CENPV, DHX36, RNF7, TMEM68, DHX8, TMEM102, STK32C,
MRPL10, PCDHGA1, CAPN14, STARD7, SCRIB, TXNDC5, HEXIM1, COP1, GLIPR1L2, POP1, SKA3, ZMAT5, ZMAT1, FSD2, BORCS7-ASMT, KIAA2013, MEF2B, RALGPS2, INPPL1, RPS6, USP16, U2AF2, MAPRE2, KIF18A, EXOSC4,
MRPS18B, ZNF574, ZNF837, ABL1, CYB561A3, CEACAM18, EGR4, C19orf38, ZCCHC10, ING4, DRC12, TIMM8B, EID2B, BTBD1, DUSP13B, SREBF2, CELSR2, VPS4A, YBX1, ZNF251, ZNF571, PHF23, SGK1, ICAM2, SARS1,
PIGL, ASH1L, FOS, PANX1, DCPS, LRP6, NETO2, ALDH16A1, DENND6B, RAB24, YEATS4, RAB26, ANP32B, ZNF212, KLRF2, ZNF250, ZNF843, SH2B2, TSC22D3, OTUD4, TEX10, JMJD6, OTUD7B, MPV17L2, SLF2,
PTPMT1, ACD, LEAP2, ETFDH, CYP26A1, AFF4, UQCC3, TNFRSF1A, IER2, VSNL1, DHX16, TBC1D20, CRLF2, ZNF487, TMEM212, CUL7, TRIM65, APEX1, MSMO1, WARS1, TESK2, SERGEF, KLHL22, FGF11, GALNT11,
CRTC1, ZNF823, SERTAD2, SLC38A8, TREX1, CCR7, CENPP, EIF5, TBCE, KIFBP, YME1L1, HNF1B, ZNF700, HPS1, UBE2H, SDHB, SYNPO, C3orf80, MNAT1, MPP2, EI24, ANKS1A, IL17RD, BBIP1, TAS1R1,
ZKSCAN7, HMG20A, SUB1, ZNF567, ZHX2, ARID1A, SRM, SMIM12, KDELR2, AP3B1, DGAT2, SLC18B1, HDIP1, SAMHD1, PPARD, CRB2, ITIH1, SERPINA3, HES4, MAGEF1, WFDC3, DAG1, ATP5ME, CCDC194, PHAF1,
MEF2D, MTMR10, POLR3E, DNM1L, WNT1, TBP, ACTR1A, CPLANE2, SLC60A2, TRBJ2-3, AIPL1, NIBAN3, EFNB2, TRMT10B, UBXN2B, ATP6V1G2-DDX39B, COPB2, RBM8A, FAM227B, MTMR14, ZNF221, ATG7, CIMIP2C, DDX21, FARS2,
CMAS, CREG1, ARL14EP, SNX22, RASSF4, IRF7, ZNF879, SLK, OSCAR, PPARGC1B, POLE2, NCR2, ZBTB48, LMNB2, MGAT2, ECE1, ALAD, FBXL20, KCNJ11, DIS3, TMEM129, LDB1, ATXN7L1, ZNF862, CCDC30,
MED9, MFAP3, SNAI3, NSUN6, TRAJ11, STXBP4, NDUFAF6, SETD5, PARP15, RRP1B, MORC2, NDUFB9, ISL2, RBP5, ADAR, PPP2R3C, GLT8D1, DIO1, TIMM29, RCOR1, MRPS18C, ODAD4, ZFAND6, ASMTL, MANSC4,
ZNF592, GPAT4, JMJD1C, ZNF461, RNF19B, MLEC, ING5, KLHDC7A, GANAB, ZMIZ2, DFFA, KAT14, NWD1, UBXN11, ASCC3, TMEM245, UNC50, ATP5PD, FOXJ3, PDCD2, CIMIP5, SARAF, ERVK3-1, AKIP1, HEXD,
GNB2, RFC2, SNAPC4, CYB5A, SCAF8, MEAF6, PRELID3B, TIPRL, LASP1, INTS3, MAGT1, NOP58, TRAF3, INCA1, ANKRD52, DUSP8, GPI, SHARPIN, DAPK3, PNPT1, EML4, BLTP2, HIGD2A, CD300A, FAM120B,
RAB5B, GATD1, BSCL2, ASXL1, GABPB1, PRKN, ITGB3, RP9, RABL6, PSMA4, SFT2D3, KRI1, IKZF4, VPS33B, SMIM36, SLC10A4, SMYD5, ZNF556, TTLL10, NME1, MIEF2, PRUNE1, ZNF17, MAN2C1, ENTPD6,
RAP2B, SETD1B, UQCC1, ST3GAL3, ANXA13, SMARCC2, PHB1, SCRN2, FUT5, GDF15, C11orf68, RAB21, MESD, UBXN2A, GFER, HPS4, SOX12, SGPL1, GLDC, CHN2, KLHL24, TRBJ2-1, ANGEL2, ZNF397, CRELD1,
MACIR, SMARCC1, TRAJ49, MAVS, TRA2B, PTBP3, RPL34, NBL1, BLTP3A, PBLD, TSSC4, XPO5, ACSL6, LYPLA1, H2AZ2, PCNX4, NFS1, DIAPH3, PLAA, BMP8A, TGFBR2, B3GNT2, DACT3, DNAL4, PPIL6,
SS18, LRRC42, ATP5MF-PTCD1, NEK5, ZNF79, COX7A2L, ACBD6, OSBPL11, APOBR, S100A13, PTGR3, ENTPD5, ARHGAP22, PDK4, FLOT2, RABGEF1, RBBP4, TRAF6, COL4A6, UBE2K, MANBAL, TRIM38, DYNLT2B, GPX2, CORO1A,
TSGA10, WRNIP1, THAP2, TARS3, ZFP91-CNTF, ADPRM, TARBP2, DBF4B, HARS2, MORN4, UGT2B4, HEPACAM2, WASHC2C, THAP7, GSTA2, OFD1, ZNF672, BAAT, GIMD1, SULT2A1, TMBIM4, DNMBP, PPP1R15A, ZNF442, P4HA1,
RAB12, FSAF1, DBT, PPP4C, KIF3B, SKP2, NBEA, NAA16, RHOC, ZNF737, ADH4, TMEM150B, TTC3, CD63, DGAT1, SRGAP3, RRAGA, TOP1, SORT1, THOP1, RIPK4, ARHGAP19, ORC3, PDF, LAMB1,
FA2H, DEPP1, ERC1, ALG10, PPIL2, HAL, PRKAG1, COG1, RANGRF, DGCR8, CBLL1, LRP4, CENPB, GPR137, MYL12A, MCCC2, FANCE, NHERF1, PARD3, VWC2, SNRPB2, ZNHIT1, SSH3, EHBP1L1, SCNN1G,
CDKN2A, FOXJ1, EMG1, RIOX1, BMAL2, ARL5A, MIB2, TRIM34, PTMS, HSPBAP1, ZFYVE9, PSMD7, VPS28, MBLAC2, PRAG1, SRPK2, ARID5A, LARP4, POLM, REV1, NUDT16L1, PRRT2, FKBP14, TMEM243, TLR3,
EIF1AX, GNB3, ZMYM6, YIF1B, VAV1, SCRT1, TMX2, SHCBP1, ARF6, KCTD3, PERP, CNIH3, SMIM29, MELK, EIF5A, VARS1, LGALS8, TOR3A, TSLIG3A, TYROBP, EEIG2, AFTPH, WAC, LRRC69, CDC42SE2,
CLEC17A, MDGA1, DUSP16, GTPBP3, FAM114A1, ZDHHC8, SUPT5H, PRRT1, SAMTOR, HERPUD1, CIRBP, KCNA7, GORASP2, WDR25, UBE2D2, TMEM203, FAM228B, MKRN1, PIGN, TCOF1, TTBK2, COPS6, FAM169A, C2, ZNF224,
SUMO1, EVI2B, ARHGAP10, MRPS31, HNRNPH2, NHEJ1, DHX33, CPS1, TP53BP2, NMUR1, C2CD5, H3C1, BMPR2, TRIM35, ANGPTL1, C11orf24, RPS8, BAG2, SMIM8, INTS2, NFATC1, SYCP2, GPANK1, CDC42, GNAT1,
PRRG1, USF1, CWC27, RNFT2, AASDHPPT, SLC25A42, SPRYD4, MROH8, SSBP2, CHCHD2, PLCG2, PCDHGA12, IBTK, ZBED11, DNAJA1, UTP6, GLTPD2, C2orf15, GCFC2, RBPJ, PRKCH, AOX1, TRIM7, COL4A3, MYL11,
RBBP5, CCDC159, BFAR, ACOT13, TMT1B, HIRA, BBS10, FARSB, SLC41A1, ZSCAN22, WDR5B, ZDHHC4, MRPS7, TNFRSF13C, PCDH1, TMEM116, NCOR2, CENPU, CISD1, POLE3, CDC34, CALR, GTF2F2, PCNX3, PLEKHH3,
C16orf86, USP31, ANGPT2, MAP2K3, DENR, CAT, UBXN4, RPL5, ATXN2L, YPEL1, STIL, MYADM, WDR74, TRIP4, CS, NMB, CALD1, A1BG, TSLIG3B, NTRK2, NEU1, TMEM208, RBBP9, RAB17, TAF4,
NVL, UBE2D3, CMC2, TIMM22, SRSF11, ODF1, AOPEP, C4orf36, RASD1, APOC2, PSMD11, PSPH, LZIC, LAPTM4A, DLGAP1, ZNF791, SLC5A6, CCHCR1, ADIPOR2, MPIG6B, AVL9, NXPH3, DNMT3B, NECAB3, RAB4B,
ZNF527, APOA2, ZNF620, NDUFS4, PLEKHA2, OCC1, THAP8, ZBTB7B, GJC3, TBX21, C9orf43, SUPT7L, NXN, CCSER2, HSPE1-MOB4, ARHGAP42, KCTD5, SOCS4, SERPINE1, RPL32, ZSWIM7, SNX25, PCNP, CD6, KLHL2,
YPEL5, CCDC137, CDCA3, BBS7, EDC4, SLC30A1, LGR4, LY6E, HSPA1A, MRM1, NUP42, C2orf92, ATP7B, CENPO, PFDN1, GLIPR1L1, NDUFS6, CYB5R4, RAB43, CHPF2, MTA2, GNAS, VPS37D, TAF1C, ZCWPW1,
HMGN1, TM2D1, USP28, ANAPC5, BICD1, ACSM1, LYN, ZC3H12C, CCPG1, INKA1, IFT57, VPS37A, ATG4A, RCL1, PHF10, CD83, ESCO1, EFEMP2, COQ8B, PIGP, ZNF564, ZNF764, RFX3, ASB4, OSCP1,
BTG1, NCK1, GP1BB, TLR10, POLD3, MDK, PPFIA3, OSER1, GPS2, GTSE1, ADAM9, EXOSC10, TRIM32, PXMP4, WWP1, KYAT1, REXO2, ZFP14, GLCCI1, ATP2A2, TBC1D10B, IRAK1BP1, TMTC3, TMEM263, TNF,
SLC7A7, RPS11, LPIN3, MRPS14, ITCH, CCDC69, MAPK8IP3, HAUS8, PPM1F, PALS2, SNPH, EIF4ENIF1, SENP3, CCDC192, YIPF2, YWHAG, C6orf52, VNN1, ZNF652, NUBP1, SYN1, RBM34, NOXA1, TRAJ52, SLC16A3,
DUSP7, WDFY4, CISD2, VPS54, MMACHC, SAR1A, TP53INP1, STAT5B, RNF34, TRMT1L, LIN52, MORN2, TRIB2, BCCIP, CCNL2, MCM10, PPP3CB, KCNN1, COX7B, CEP19, SYTL3, PBK, RCCD1, RNF11, XYLT1,
CKS1B, ERO1B, CALU, USP36, MTREX, TMUB1, SCAND3, GGH, ESPL1, ARMC1, RABEPK, MAST2, EDEM1, TMEM120A, P2RX1, C12orf76, ATG3, SP4, PPM1J, GTSF1L, CRYZ, BORCS8, PAX9, SYCE2, MRPS12,
TXNDC9, POLR1D, NEK10, MRPL40, CENPS, EPOP, MCRS1, CCDC150, LNX2, HMGCR, DPH3, ZNF878, ATF4, TRAPPC6B, CZIB, FAT1, SLC71A3P, KIFC2, RTTN, MEIOB, KLK10, CSNK2A1, GUCD1, PARP6, SEC61A2,
DNAJC17, NSMAF, TTLL9, LTN1, NR1D2, ARF4, SATL1, ENO3, NME7, LEPROT, CLDN16, TLK1, NCBP1, UROS, NELFE, ST3GAL1, OGDH, TRAF7, PPP2R5D, DEPDC7, RPS15A, LILRB1, IFI16, PITHD1, RALBP1,
TBC1D22A, PSMC3IP, TUT4, RPL22L1, NIPAL3, WDR20, SERINC5, FOXA1, HIPK2, SLC46A3, TRMT10C, PLCG1, M1AP, S100A2, PCDH9, ABCD3, VEGFA, ARID4A, KRTCAP3, HS1BP3, ADAMTS4, ORC2, WDFY1, SCN8A, PIP5K1C,
EXTL3, CEP76, CDC25C, PLXNB1, ZFP30, MISO1, BDH2, ZNF441, UGP2, STEEP1, INTS8, COX11, TNPO3, UGT2A3, MINK1, ZDHHC23, HOXB2, ALG14, CEP78, FBXW9, C1orf74, POLR1B, SPEF1, GTF2A2, DOCK6,
ZNF530, TIMMDC1, GSK3B, TMEM106C, BECN1, OGT, UQCC5, SKA1, MSANTD3, PSD, LMAN2, RNF220, UNG, LRRC61, BBOF1, CHST3, SETD9, RAD51B, CLGN, PURB, C17orf75, ZNF500, LIG1, POU3F2, ASF1A,
CYP7A1, ZNF484, H2AC11, GMPPA, GADD45GIP1, AUH, FAM107B, PTEN, ZNF839, PRKCB, RFXANK, EEA1, RIOK2, MFGE8, ZNF517, JAKMIP1, CYP2W1, FCHSD2, MANEA, PRPF40B, MEGF8, EIPR1, PPIG, PHLPP1, STAP1,
NR1D1, SF3B6, GFI1, DLL1, VPS13A, SLC16A10, IGBP1, UIMC1, PDRG1, GDF11, BABAM2, TMEM60, TOMM5, SNTB2, PCM1, TOR1B, ALG9, SLC39A6, AIG1, PRTG, IL17F, DDX54, ZFP64, MED24, THBS4,
ICE1, CPEB3, SKP1, MAN2A2, MAP3K10, KLF6, ZNF319, ADCY6, RPS13, GPR160, CEP192, COQ7, BBX, HS6ST1, CCT6B, USP18, OGA, ZNF300, NPHP3, RBFOX2, EFNA5, HOMER3, SHH, SANBR, NAPG,
CHD7, MMS19, TREX2, NUCB2, C2orf42, TMEM80, ARPC1B, NOP9, FASN, KNL1, ST13, DDX41, KPTN, ACVR1, VMAC, IGFL4, ZNF408, GPAA1, CTPS1, CTSO, SPAG4, GCH1, PRPF4, OIT3, ZNF561,
NEK7, KLHDC9, PLAU, PGM2L1, TDG, CRACD, TBC1D10C, ST3GAL5, NCOA5, EIF4B, CTNNB1, BSG, AUNIP, UTP4, AADAC, MICALL2, THAP6, GJB1, TMEM135, FDPS, SLC25A19, SLC31A2, BDP1, UNC13B, PITPNM1,
JAK3, DERPC, USP54, DECR2, METTL4, RRP8, IRF4, MDC1, CEP68, SLC44A1, RING1, USP34, ZFYVE27, SMPD1, RBM27, VCL, ATP5PB, ASAH1, FBXO16, RPH3AL, API5, NAPB, BIN3, LENG1, LOX,
KDM5B, TENT5C, RAP1GDS1, RIDA, RDX, MYOM3, ATP6V1B2, CHD3, NOP10, IL12RB1, LUC7L, TRAF4, BAK1, CAPRIN2, PCDHB12, HOXD1, CILP, CFAP126, GBA1, DEAF1, PEX13, GAK, ENKUR, THEM4, CLCC1,
AHI1, ANO6, CASC3, TENT5B, ING1, POMGNT2, CCDC102B, PPDPF, PNPLA8, DBNL, LCLAT1, SLC38A6, SLC35F5, SERPINA6, FXR2, JAK2, SLC19A3, METTL26, IRF2BPL, ISCA1, RHCE, C11orf91, PTBP2, ANXA4, INTU,
UVRAG, PIAS4, SH3PXD2A, SEC23B, EHD3, LYAR, ZNF418, SURF2, SRSF9, ACADVL, TBC1D19, IPO7, A1CF, RGS19, MXI1, SETBP1, SLC4A8, RANBP2, MEX3B, EPB41L5, GPR39, AKAP7, RFX7, DDOST, PPP1R3D,
KCNH1, IER5, MED10, ENOPH1, ARK2N, MICALL1, EHD4, EIF2D, USP53, MAPK1, ZNF800, AP2A2, ANGPTL6, NOL12, RIBC1, RCOR3, IFIH1, BKGD, WIPI1, ZRANB2, ZBTB20, NID1, RARS2, GNG5, FAM174C,
CASTOR1, AFG2B, TRADD, CCNG2, ACOX2, ZNF780B, C6orf136, UCHL3, PRKAG2, XPNPEP3, PLSCR4, SEPTIN7, XPO6, TMEM62, PLS1, PRMT6, TTLL4, CEP128, MBIP, ABCB4, RAB2A, ZKSCAN8, TMOD3, BPIFB2, RPL35,
NRDE2, CLIC4, NDUFAF8, SLC25A23, MYO1G, RBCK1, RICTOR, ERGIC1, CCDC175, MAD2L1, FBLN2, PIP5K1B, EEF2K, MIDN, IGLV3-32, LSM11, TCIM, POLR1F, PHC3, FANCG, MAML3, FAM120AOS, VASP, SLCO1B3, MTM1,
C3, NUB1, NTMT1, PCSK7, SOD1, VMA12, FRG1, SLC1A1, HAGH, COX7C, ZNF76, SFXN4, FLYWCH2, PPP1R21, BCKDHA, PPIL4, HLCS, RCOR2, CDC6, HMGXB4, TUFM, EML6, BMP2K, SHMT1, EVA1B,
TMEM198, KLF10, TMBIM6, MMADHC, CDON, ARG2, MAPKAPK3, PRRC2A, PEX26, ZNF404, FASTKD5, TARS2, ARFGEF1, IDH2, COL27A1, TSR1, TOP2A, DEK, EMC9, ARHGAP26, ATF1, RGS10, PML, BTBD7, B3GNT7,
RBBP6, MRPS10, STN1, PMM2, PPP4R1, TIRAP, CHD2, KRCC1, PTGES2, ATXN1, DHX40, CRYL1, CAMK2G, CHI3L2, SDCCAG8, FYTTD1, KMT2B, PPFIBP2, RBKS, KIF15, SERPINC1, BCLAF1, SEMA3G, BCAS2, NHP2,
ZNF707, CFAP43, DORIP1, HIGD1A, SCARA5, ZNF511, GALNT10, PSMC6, ZNF740, CEBPB, SRSF8, PSMB5, HOOK1, CHURC1-FNTB, C4BPA, TXN, CCDC107, B3GALT4, HRG, ABCC5, MYBBP1A, ALKBH8, PIEZO1, BLZF1, NFKBID,
RPP14, PIGX, ACAD11, IDO1, CIRSR, RPLP2, PSD4, KCTD14, FBXO41, TSPAN1, PIM1, WIPF2, HSDL1, CKAP2L, REXO4, RDH10, PAPSS1, TCP1, MYC, PTCH1, PDE7A, NIPBL, C2CD2L, SMG9, SF3B1,
HNRNPA3, TCIRG1, MAP1LC3B, EXO1, TRAPPC13, TMEM126A, ZNF718, UBE2O, FLI1, DMXL1, POC5, KCNB1, BCL2L2, DUSP5, DYNC1LI2, NAA35, RAB28, DEPDC5, SECTM1, DNAJC19, ACVRL1, AIDA, SIPA1L3, RBPMS, TNFRSF8,
TSPAN13, NMNAT1, NACC2, ZNF708, BOP1, TANGO2, YTHDF3, KLHL11, EIF5A2, FIP1L1, PARP9, FCGR2A, MICU3, TOPBP1, TRIM59, TIGD2, SNAP47, TAF2, SEPTIN2, NAPA, VLDLR, RABAC1, THOC1, VEPH1, PTPRK,
USP2, NFYC, RRP7A, CTNNBL1, IL6, IPCEF1, HSD11B1L, BGLAP, NR2C2AP, ZNF552, CRLS1, CDCA4, USP42, WDR1, A2M, UBL3, CTSC, CD226, ZNF19, MED31, KIAA1143, ATP6V0D1, TSG101, TMEM44, SKI,
TAFA2, PSMD3, SERF2, RBM42, C22orf39, POLL, TBC1D9, ZFP36, DDX55, PHKA2, ATP5MGL, DROSHA, RPP25L, ZBTB4, CLPX, UBE2J1, MBD6, AUP1, ABHD14B, ZYG11B, PBX3, CHD1L, EZH1, CCNT1, TMTC2,
PPP6R2, ERP44, ZNF354B, UGCG, SCG5, FAABTP, SPTA1, IFT54, USB1, PLSCR3, ZNF782, CCDC106, PHYHIPL, CPSF1, DDN, MTCL2, GPR37, NCOA1, FSCN1, CX3CL1, IL17D, WBP11, TMEM138, SMURF2, CUEDC2,
CYP4F12, ZDHHC21, ELOF1, PIM2, NQO2, ARRDC3, FGF20, DYSF, USP15, TOP3B, EGLN2, BAX, KLF2, GTF2H5, EXD1, RAD23A, ERCC3, LMBR1L, GPS1, UNC5CL, MUL1, MRPL28, DYRK1B, GDPD5, DDI2,
RAB30, KIAA1328, TTC4, KCTD7, TAF1B, STPG2, UBA3, CCDC121, VPS72, SPRR2A, SETMAR, TDP2, CHEK2, ARAP2, COPG1, RNF168, BBS2, AP3M2, GEMIN2, GNG4, DUSP1, ZNF783, CCND3, RFK, PCMTD2,
EEF1AKMT2, SERAC1, ZNF589, GET4, KDM5C, ELP5, SMAD2, ZSWIM9, EEF1D, COX8A, TMEM43, DDX6, RRM1, MTMR4, TSPAN4, RASSF5, MAP3K5, SLC24A1, ANAPC16, PPAT, PDS5A, RWDD2A, MRPS30, MIA3, NEK1,
AP1AR, R3HCC1L, CTNS, MDH1, NUP62CL, C10orf67, TSLIG1, SAPCD2, FBXO10, DNM1, CD40, ZNF189, SLC26A1, CYP20A1, ELL3, TMED2, IPO8, C8B, MEP1A, AMDHD2, ZNF10, SLC44A4, IGSF8, IDH1, RAB20,
SRGN, YOD1, CHPT1, OBSL1, RNF141, BTBD10, ZNF557, CCRL2, ESD, CLEC16A, EMC6, SH3GLB1, BOD1, ZFP3, ZBTB49, SMAD4, AP2S1, TUBGCP2, SHPRH, SERINC3, ATP5F1C, RSPH1, KBTBD6, RPTOR, DMGDH,
CNST, DNAJB4, PPP1R9A, UNC5B, ZNF256, GPR85, PPARGC1A, LSM7, NLE1, NUP214, EXOSC6, HDGF, HABP4, ZNF263, FAM220A, CPNE5, TSEN34, SS18L1, PI4KA, CYP2E1, TXNDC11, ZCCHC9, MCPH1, EZH2, ENHO,
ZNF555, COG7, SRGAP1, MRPL33, ZNF691, RNF149, HEBP2, TRIM63, TMEM139, PPP1R3C, DIP2A, NEMP1, MTG2, IZUMO4, ZNF549, ABCA5, MCAM, DESI2, LOC102723971, UVSSA, CFAP210, GEMIN8, F2RL1, TMUB2, SNRPD3,
ZNF26, SLC30A6, EXOC6B, ZSCAN29, MMD, CBLB, ITPR1, RAP2C, PGAP2, PAK2, KBTBD4, MRAS, BET1, IRAK2, DMAP1, RNF144A, SPATA4, DSCC1, SPOP, MMP20, TGOLN2, RGPD8, SSC4D, ICMT, ZNF337,
MDP1, FOXO1, CABIN1, PDAP1, CLIP1, CRADD, ZNF746, PLEKHM3, NUMBL, ABTB1, DNAAF8, ALKBH3, ELP2, CLDN2, ZNF277, POGK, SCAMP1, FANCI, LRCH3, CLHC1, CNOT6, NEIL2, SAYSD1, INTS10, DNAJC27,
FBXO17, SMNDC1, MCF2L, S100A11, UBQLN1, PTPN23, NFATC2IP, UBLCP1, NUP50, SPRYD7, ANKLE2, SH3YL1, VOPP1, NAXD, FOXM1, GNAI2, TACO1, ZNF92, SRP54, MRPS23, NSUN3, CAB39, SDF4, RTN3, PROSER3,
SHANK2, NEDD4, FRY, PHF2, SDHA, FRS3, SCAI, TRIM11, MCEE, DNAJC8, PCNA, PTAR1, BRPF3, CREBZF, TCEA1, GSPT1, ANKRD28, SLC25A32, SLC35E3, OR4K5, PATZ1, IPO9, ANKIB1, CPSF6, CSTF1,
ATP6V1D, TEX261, MORN1, PLXNA2, TTC16, CDC23, PRDM15, KIAA1191, TOR4A, CWF19L1, DCAF5, ELP6, HIBADH, VPS9D1, MDH2, ZSCAN2, LRRC14, RHOB, MCTP2, NKTR, HAAO, GORAB, NDUFS1, IRAG2, HSD17B11,
KDM4A, CABLES1, EMC1, LRP12, METTL18, CHCHD10, TM9SF3, N4BP2L2, PARP4, SNRNP70, G6PC3, SH2B1, ZDHHC12, NKD1, PROS1, ZCWPW2, MTF2, INTS6, UBA6, IDI1, FPGS, ARNT, CTBP1, PPP1R3E, HEPACAM,
CRPPA, UBR3, ERV3-1, ZNF628, ZSWIM3, RNASEH2B, BAMBI, GALNT5, LAMTOR2, ZCRB1, CD82, RFT1, TRAPPC9, SGPP1, ZC3H12D, TRMT1, C5orf22, HINT3, TLE2, MRPL14, OLFML3, PDX1, FXYD3, PNISR, DUS1L,
PYM1, HIVEP3, FABP5, TRIM14, WDR18, ELF2, CACNA1A, LIN7B, SKA2, RPS26, S100A6, STT3B, UBE2W, KIAA0513, RAD51C, FBRSL1, RPS3A, DLGAP5, SHKBP1, CITED2, ORAI3, RPL11, TNKS, PSMD13, BRCA2,
ZNF646, DARS2, USP25, LDAH, GON7, BROX, ZNF75D, GID4, PCSK4, CARD6, SLC12A6, CTTN, STRBP, GIPC2, INO80, ASPHD2, LONP2, ABTB3, DDX50, JMJD8, TRIO, PAF1, COPS3, DSN1, CCT4,
COL16A1, KANK1, DCAF8, ACLY, POGLUT2, ATP6V1C1, SHFL, TET2, TPT1, ULK3, PKN3, NAGK, ARHGEF17, IRS1, DMC1, TTI1, TRAPPC6A, TTC31, ZNF445, LRRC58, MEF2A, NMD3, MRPL19, EFCAB13, KANSL1L,
TCEANC2, BUD31, RAB2B, RBM24, RANBP9, ATP6V1E2, KRTAP5-7, MAGED1, RINT1, FAM199X, TMEM127, CROT, BABAM1, ZNG1C, ZNF711, SLC7A1, TNFSF9, RMP64, PIP4P1, TIMP1, IL6ST, DNAAF6, KIAA1217, OSBPL6, ZNF230,
MSH5, MORC3, ZNF585A, RAPGEF6, DRC7, SFN, AARS1, WASF2, ZNF134, ZNF775, GNMT, HOXB3, WDR11, ANKRD39, HSD17B2, MAN1A1, TNFRSF10D, DCXR, SYNGAP1, AKAP8, CNTD1, SYAP1, MACROD1, MAP1S, TIGAR,
F11R, OR2AT4, CEBPA, SH2D2A, PASK, BTG2, HAGHL, PRKD2, GFI1B, HEMK1, SLC66A2, RNF208, TRIAP1, TIMM10, SLC35B4, SLC35E1, SLC9A8, ANKRD24, MRPL43, SH3RF2, EEF1E1, RPS27L, MAP3K7, RPL27A, AGK,
PTDSS2, RPL23, FGF1, GNPAT, CCNE2, DPP9, MARCHF7, USP40, EIF2B5, SENP5, ZSWIM4, KTN1, TIMM17B, TMC7, TYW5, LENG8, RSPH6A, SPI1, KHSRP, B4GALT4, KICS2, TGFA, ST6GAL1, RAD23B, HSF4,
PA2G4, GALNT1, CDK5RAP3, MYCBP2, FUT7, ERCC6L2, ZNF32, PLEKHB2, MERTK, H2BC4, PREB, RYK, MTFR2, YJU2, MICAL3, ADISSP, FASTKD4, CDC14B, H2BC9, NDUFA7, TLNRD1, PPOX, ZFYVE16, CSNK1G2, CANT1,
MAF, SSBP1, FGF2, SPAST, PNRC2, ATXN2, RRP12, STK10, SNAP23, COG3, MYH9, PPP2R1A, MED28, TAF13, TTC33, VTI1A, ASNS, MLLT3, DMXL2, TNP2, UFSP2, AGO2, PPM1B, CRKL, CNBD2,
USP19, CFAP68, EPB41L2, ZNF283, HMOX1, PCGF3, PLA2G15, MIB1, ZNF621, EIF3G, WDR82, HYOU1, PRKACA, UEVLD, SLC17A5, SKIC3, RRS1, COQ10A, KLHL6, PHF13, RPL7, PTTG1, NTRK1, PIERCE2, NOTCH1,
FOXN2, ABCF2, APOB, RERE, FBXO21, RNF213, CSPP1, MNX1, ATOSB, NCOA4, MLXIP, SPG21, MMRN2, PCGF2, TBC1D1, ZDHHC9, NUP88, ATG12, FGFR1OP2, F13B, TRIM46, GLB1, RESF1, ZNF74, NSD3,
CD72, RALA, TMEM53, GTF3C1, BFSP2, ZNF384, ABCA4, ELAC2, ACAD10, TRIB1, ASPM, CNP, TYMP, BRIP1, TMEM242, BUB1, SYNJ2, TIGD3, C19orf48P, RGS3, TPD52, PPP1R13L, KATNB1, RHEX, TRAIP,
LARP4B, ZHX1-C8orf76, CYB5D1, GPR180, RGS12, JARID2, CNOT2, PARPBP, CARINH, AP4S1, CHD1, SERPINA7, SUMF1, KCTD11, WDR37, SNX11, NCAPG, CYBA, SFXN1, PHLDA2, BZW2, SPHK1, FGFR2, DHRS7, IFNAR1,
RB1, DUSP10, MORF4L1, CDK8, UHRF2, SLC35B2, WWC1, PDP2, F8, CCDC7, CTR9, POMP, MXD4, ADIRF, DPAGT1, AGO1, H2BC5, NUDT6, AARS2, POLDIP2, SLC25A53, TMEM178A, DNAJA3, NFE2L2, TBCCD1,
ITPRID2, PROSER1, MEGF9, ZNF695, SEC24A, FOXA3, PPP1R14A, RUFY3, RTN4, MOV10L1, MIA2, SLC25A25, B4GAT1, JKAMP, GSKIP, NR1H3, RNASE4, PSME3, PSME1, GCHFR, TUBB4B, ELAPOR1, ACIN1, GM2A, RFLNA

Transcription factor: ARID3A (AT-rich interaction domain 3A)
